Organism: Mus musculus
Source: singleCellBase
Tissue: Brain

Markers, PMID 32999463 (1):
Igfbp2

Cell type: Fibroblasts-like cells, Brain
Papers: Negative feedback control of neuronal activity by microglia
